Gene list: MP_ABNORMAL_VASCULAR_BRANCHING_MORPHOGENESIS
Species: Mus musculus
Database: MSigDB 2026.2.Mm, Mammalian Phenotype Ontology
Description: increase, decrease or anomaly in the process by which new vessels sprout off pre-existing vessels
Exact source: MP:0003227

Members (33):
- Adam10 (a disintegrin and metallopeptidase domain 10)
- Adgra2 (adhesion G protein-coupled receptor A2)
- Angpt1 (angiopoietin 1)
- Aph1a (aph1 homolog A, gamma secretase subunit)
- Arap3 (ArfGAP with RhoGAP domain, ankyrin repeat and PH domain 3)
- Baiap2 (brain-specific angiogenesis inhibitor 1-associated protein 2)
- Bcas3 (BCAS3 microtubule associated cell migration factor)
- C1galt1 (core 1 synthase, glycoprotein-N-acetylgalactosamine 3-beta-galactosyltransferase, 1)
- Ccm2 (cerebral cavernous malformation 2)
- Crebbp (CREB binding protein)
- Dll4 (delta like canonical Notch ligand 4)
- Ephb4 (Eph receptor B4)
- Ephx2 (epoxide hydrolase 2, cytoplasmic)
- Fkbpl (FK506 binding protein-like)
- Gipc1 (GIPC PDZ domain containing family, member 1)
- Hacd2 (3-hydroxyacyl-CoA dehydratase 2)
- Itgb8 (integrin beta 8)
- Mapk7 (mitogen-activated protein kinase 7)
- Meis1 (Meis homeobox 1)
- Myh9 (myosin, heavy polypeptide 9, non-muscle)
- Myo10 (myosin X)
- Nos3 (nitric oxide synthase 3, endothelial cell)
- Ptpn12 (protein tyrosine phosphatase, non-receptor type 12)
- Ptprj (protein tyrosine phosphatase receptor type J)
- Runx1 (runt related transcription factor 1)
- S1pr1 (sphingosine-1-phosphate receptor 1)
- Sema5a (sema domain, seven thrombospondin repeats (type 1 and type 1-like), transmembrane domain (TM) and short cytoplasmic domain, (semaphorin) 5A)
- Tek (TEK receptor tyrosine kinase)
- Tie1 (tyrosine kinase with immunoglobulin-like and EGF-like domains 1)
- Timp3 (tissue inhibitor of metalloproteinase 3)
- Vegfa (vascular endothelial growth factor A)
- Wnk1 (WNK lysine deficient protein kinase 1)
- Zmiz1 (zinc finger, MIZ-type containing 1)
